Disease: Tonne-Kalscheuer syndrome
Species: Xenopus laevis
Database: Alliance of Genome Resources disease annotations
Description: A syndromic X-linked intellectual disability characterized by global developmental delay, impaired intellectual development, speech delay, and behavioral abnormalities in most patients and variable congenital anomalies in some patients that has material basis in mutation in the RLIM gene on chromosome Xq13.2.
Identifier: DOID:0112042
Synonyms: intellectual developmental disorder with or without hand and foot anomalies, genital anomalies, or congenital diaphragmatic hernia; INTELLECTUAL DISABILITY, X-LINKED 61; MRX61; RLIM-related syndromic intellectual disability; TOKAS; X-linked mental retardation 61
Parent terms: is a syndromic X-linked intellectual disability
Evidence codes: IEA electronic annotation

Associated genes (2):
- rlim.L (ring finger protein, LIM domain interacting L homeolog): implicated via orthology, IEA based on RLIM (Hsa)
- rlim.S (ring finger protein, LIM domain interacting S homeolog): implicated via orthology, IEA based on RLIM (Hsa)
